Organism: Mus musculus
Source: MSigDB 2026.2.Mm, Mammalian Phenotype Ontology

Members (27):
Atf3, Cd300a, Cd300lf, Cish, Dusp4, Exph5, Fbn1, Flg, Gpr84, Havcr1, Il17b, Il4, Itk, Lpar2, Mefv, Mmp9, Muc2, Pou2af1, Rad50, Retnla, Rgs16, Sirt7, Socs4, Tmem219, Tnfrsf21,
Tnfsf13, Tslp

Set: MP_INCREASED_INTERLEUKIN_13_SECRETION
increase in the production or release of a cytokine synthesized by T-cells that produces proliferation, immunoglobulin isotype switching, and immunoglobulin production by immature B-cells, and appears to play a role in regulating inflammatory and immune responses
Exact source: MP:0008672
